# P-type ion transporter activity

Organism: Gallus gallus
Source: Gene Ontology annotations
Aspect: molecular function
Evidence codes: IEA electronic annotation

Enables the transfer of a solute or solutes from one side of a membrane to the other according to the reaction: ATP + H2O = ADP + phosphate, to directly drive the transport of ions across a membrane. The reaction is characterized by the transient formation of a high-energy aspartyl-phosphoryl-enzyme intermediate.

Genes annotated directly: enables, IEA (4):
- ATP13A3 (ATPase 13A3)
- ATP13A2 (ATPase 13A2)
- ATP13A5 (ATPase 13A5)
- ATP13A4 (ATPase 13A4)

Further genes annotated to more specific terms (16):
- ATP12A (ATPase H+/K+ transporting non-gastric alpha2 subunit)
- ATP1A1 (ATPase Na+/K+ transporting subunit alpha 1)
- ATP1A2 (ATPase Na+/K+ transporting subunit alpha 2)
- ATP1A3 (ATPase Na+/K+ transporting subunit alpha 3)
- ATP1B1 (ATPase Na+/K+ transporting subunit beta 1)
- ATP2A1 (ATPase, Ca++ transporting, cardiac muscle, fast twitch 1)
- ATP2A2 (ATPase sarcoplasmic/endoplasmic reticulum Ca2+ transporting 2)
- ATP2A3 (ATPase sarcoplasmic/endoplasmic reticulum Ca2+ transporting 3)
- ATP2B1 (ATPase plasma membrane Ca2+ transporting 1)
- ATP2B2 (ATPase plasma membrane Ca2+ transporting 2)
- ATP2B4 (ATPase plasma membrane Ca2+ transporting 4)
- ATP2C1 (ATPase secretory pathway Ca2+ transporting 1)
- ATP2C2 (ATPase secretory pathway Ca2+ transporting 2)
- ATP7A (ATPase, Cu++ transporting, alpha polypeptide)
- ATP7B (ATPase copper transporting beta)
- TMEM94 (transmembrane protein 94)

Identifier: GO:0015662
Synonyms: ATPase activity, coupled to transmembrane movement of ions, phosphorylative mechanism; P-type ATPase activity
Parent terms: is a P-type transmembrane transporter activity
Child terms with annotated genes: P-type calcium transporter activity (8); P-type proton-exporting transporter activity (1); P-type sodium transporter activity (5); P-type potassium transmembrane transporter activity (5); P-type magnesium transporter activity (1); P-type monovalent copper transporter activity (2); P-type manganese transporter activity (2)
